Gene set: GTP metabolic process (GO:0046039)
Species: Caenorhabditis elegans
Database: WormEnrichr library Coexpression Predicted GO Biological Process 2018
Set type: genes predicted for the term from their co-expression with genes already linked to it

Genes (200):
aak-1, abcf-3, acl-11, acl-6, adm-4, air-1, algn-11, algn-8, alkb-8, aos-1, app-1, ari-2, atad-3, atx-3, B0041.5, C04B4.2, C11D2.4, C17G10.1, C23G10.7, C47E12.2, C50F4.12, catp-6, cct-4, cdc-7, cep-1,
cgt-3, chn-1, clk-2, coa-6, cogc-3, cogc-5, cogc-6, copd-1, coq-1, coq-5, coq-8, cox-15, cpna-3, cra-1, cyb-2.2, czw-1, daf-41, dars-1, ddb-1, ddl-3, dhhc-3, dhhc-6, dhod-1, dis-3, drp-1,
eat-3, edc-3, ehbp-1, eif-2A, elpc-1, erfa-1, erfa-3, eri-1, erl-1, ero-1, exo-1, F25B4.7, F25G6.9, F30F8.9, F44E7.4, F46B6.6, F52C12.2, fars-1, fars-3, fbxl-3, fce-1, fdps-1, fecl-1, fem-3, fzo-1,
gars-1, gex-3, ggtb-1, gld-3, gly-20, gmps-1, gop-1, got-2.1, gro-1, gtf-2H3, haf-3, him-3, hmgr-1, hpr-17, hrdl-1, iars-1, iars-2, ikke-1, ima-1, ima-2, imp-3, ints-2, inx-14, K05C4.5, K10C3.5,
kars-1, lars-2, letm-1, mans-4, marc-3, mars-1, mcat-1, meg-1, met-2, mex-6, mlst-8, mogs-1, mppb-1, mre-11, mrps-15, msh-6, mtr-4, mtrf-1L, mut-14, mut-7, nars-1, natb-1, natc-1, nfx-1, nol-9,
npp-6, nra-2, nsun-5, nud-1, ocrl-1, odr-8, pars-1, pas-2, pas-4, pas-7, pbs-4, pfkb-1.1, pgap-1, phb-2, phka-1, pink-1, pold-1, ppgn-1, prmt-5, ptr-2, puf-6, qns-1, R05D3.12, R74.7, rad-8,
ran-3, rde-1, rml-1, rpn-5, rpn-8, rpt-1, rpt-3, rrf-3, rtcb-1, rtel-1, sart-3, skih-2, snpc-1.2, sod-2, spn-4, sptl-1, sqv-7, sun-1, T05H10.1, T09F3.2, tars-1, tbcd-1, tin-44, tpp-2, tufm-2,
uba-1, ubh-4, ufd-3, usip-1, usp-46, usp28, vacl-14, vars-1, vha-7, vms-1, vps-16, vps-18, vps-26, vps-35, vps-51, wrn-1, xpa-1, xpo-3, Y45F10D.7, Y53C12B.1, Y54E10A.11, zipt-11, zipt-7.1, ZK973.1, zyg-11
